Organism: Xenopus tropicalis
Source: Gene Ontology annotations
Aspect: biological process
Evidence codes: IBA biological aspect of ancestor; IEA electronic annotation

Genes annotated directly (1):
- pid1 (phosphotyrosine interaction domain containing 1): acts upstream of or within, IEA

Genes annotated directly: involved in, IBA (4):
grb10, grb14, inpp5k, tns2

Shown not to apply (1):
- grb7 (growth factor receptor bound protein 7): involved in, IBA

GO term: negative regulation of insulin receptor signaling pathway
Any process that stops, prevents, or reduces the frequency, rate or extent of insulin receptor signaling.
Identifier: GO:0046627
Synonyms: down regulation of insulin receptor signaling pathway; down-regulation of insulin receptor signaling pathway; downregulation of insulin receptor signaling pathway; negative regulation of insulin receptor signalling pathway
Parent terms: is a negative regulation of signal transduction; is a regulation of insulin receptor signaling pathway; is a negative regulation of cellular response to insulin stimulus
Regulates: negatively regulates insulin receptor signaling pathway
